UPB1 (Homo sapiens): relations recorded in curated interaction databases

UPB1 interacts with ARMT1 (BioGRID) [PMID 26344197]; HNF4A (BIND) [PMID 14988562].